# ZNF703 (zinc finger protein 703)

Organism: Homo sapiens
Source: ChEA3 tissue library, endocrine glands
Content: genes co-expressed with the factor in samples of this tissue

Co-expressed genes (300):
UBE2SP2, FOSL1, SRM, LFNG, ELFN2, KRT81, EHD1, MRTO4, SPINDOC, CNN2P1, PAX2, IRAK1, LY6K, SLC7A5, CNIH2, LMNB2, MGAT5B, NKX2-5, FOXM1, NYX, ZNF488, CTB-60B18.15, MYBL2, RP11-1166P10.1, CPNE2,
HNF1B, FJX1, COTL1, KHSRP, SMTN, CARM1, TOR4A, WNT7B, KRT85, GBX2, ADISSP, WNT10B, RP11-815J4.7, RP11-101E3.5, KIFC1, TWNK, RHBDL3, TCF19, KCNMA1, B4GALNT1, GTF3C5, SKA3, ERCC2, ZIC2, KIF18B,
BTBD16, HGH1, RPSAP14, RP11-1012A1.4, TUBA1C, CGB8, TUBB6, ACTL8, PUSL1, MCM4, RECQL4, ENTR1, ARHGAP23, C1QL1, CDR2L, RPS2, SAPCD2, PKN3, PARP1P1, UBE2S, LASP1, ZNF296, CUEDC1, KXD1, RNF126,
PHLDA2, SGTA, CALB2, RPUSD1, AC005077.14, TONSL, GALNT14, BCO1, GRWD1, S1PR5, E2F8, CIT, MGLL, PABPC1, ANO10, H2AX, ANKRD33B, WSB2, HPCAL1, KIF11, TOMM40, MAPK12, PPM1G, METAP1, PSMD3,
TRIM55, RRS1, PUF60, SH3GL1, RP11-296A18.5, NCAPH, MGME1, SLC17A3, CDCA5, SLC2A4RG, NCEH1, SHCBP1, TAS2R2, HSF1, TACC3, MTFR2, TUBB4B, MAD1L1, CTD-3138B18.4, AC006026.9, HNRNPAB, RP11-381E24.1, NECTIN1, CCDC85B, ALPK2,
MS4A4E, NACC1, ALX4, MKI67, OSGIN1, TULP3, UCHL1, IKBIP, WWTR1, S100A16, BNC1, ATAD3A, RP11-564D11.3, TFDP1, TPX2, IMP4, ZWINT, SMPD4, RAVER1, SOX7, GPR45, RP11-266L9.6, BOP1, EEF1B2P6, MTFR1,
BAK1, TFAP2A, BCL9L, ATF4P4, LRFN4, SACK1D, MSANTD3, PLEC, RP11-439L8.2, MAP2K7, CDCA8, FEN1, TYMS, RP11-565P22.6, NUP62, PHF19, EIF5A, PLK1, ASF1B, UBTD1, SSNA1, EEF1A1P15, RP11-805F19.4, FAM50A, CBX2,
ASB6, CEP55, DHFR, IDH3G, MIEF1, LOXL2, MYH16, PSMB2, UTP3, THOP1, TTYH3, COX6B1P4, S100A2, SF3A2, GNA12, SLC25A10, FANCI, RACGAP1, KRT87P, KLF16, SLC52A2, BAX, ADRM1, CPNE7, RP11-474G23.1,
ESPL1, RP11-671M22.4, DDA1, NOLC1, CDK4, MCM2, RP11-136I13.1, PSMD5, PAICS, ISG20L2, CDC42EP1, RP5-903E17.2, HNRNPLP1, IL12A, GNRHR2P1, LLGL1, MCM5, ZNF598, RANGAP1, CES1P2, RPL23AP48, FBL, UBASH3B, SMC4, CD320,
NRIP3, SNX18P7, UCK2, SIRPA, ARHGAP23P1, UHRF1, NUMBL, SNX5P1, CDKN2A, NCAPD2, CATSPERQ, RPS4XP7, TRNP1, CKAP4, RGS20, FSCN1, RP11-989E6.13, AL135787.1, AC002310.13, GAS2L1, ANLN, SYDE1, RP11-125H8.1, G6PD, RRAS2,
S100A3, SLCO1B3, C17orf67, OR11K1P, AC125634.1, PKM, TUBB, ALG3, CYP2J2, RP11-573D15.1, EIF3J, CTC-428G20.1, CCT5, PLPP4, RP11-356M20.1, RPSA, SZRD1, MTND2P29, NUTM2G, RP11-831H9.11, DNAAF5, LRRN4, EPHA2, ISY1, ANP32B,
KRT80, TUBB8P8, GOLGA8G, APOBEC3B, RP11-3D23.1, TTLL12, UCN2, PRDM6, IPPK, ADAMTS3, PRAMEF19, XXBAC-BPG246D15.9, NELFB, ANXA2P3, TSR1, ZIC5, CKS1BP7, ABTB2, NMT1, LYPD6, CTA-963H5.5, ST13P13, SAPCD2P1, PFDN2, HP
